Organism: Gallus gallus
Source: Gene Ontology annotations
Aspect: cellular component
Evidence codes: IBA biological aspect of ancestor; IEA electronic annotation

Genes annotated directly (6):
- SGCA: part of, IEA; IBA
- SGCB: part of, IEA
- SGCD: part of, IEA
- SGCE: part of, IEA; IBA
- SGCG: part of, IEA
- SGCZ: part of, IEA; IBA

GO term: sarcoglycan complex
A protein complex formed of four sarcoglycans plus sarcospan; there are six known sarcoglycans: alpha-, beta-, gamma-, delta-, epsilon- and zeta-sarcoglycan; all are N-glycosylated single-pass transmembrane proteins. The sarcoglycan-sarcospan complex is a subcomplex of the dystrophin glycoprotein complex, and is fixed to the dystrophin axis by a lateral association with the dystroglycan complex.
Identifier: GO:0016012
Synonyms: sarcoglycan-sarcospan complex
Parent terms: is a plasma membrane protein complex; part of dystroglycan complex
